Gene group: Septin complexes (SEPT-C)
Species: Drosophila melanogaster
Database: FlyBase gene groups
Identifier: FBgg0002070
Child terms with annotated genes: Sep4-sep5-pnut septin complex (SEPT-C45P) (3); Sep1-sep2-pnut septin complex (SEPT-C12P) (3)

Sep4-sep5-pnut septin complex (SEPT-C45P) (3):
Septin5, Septin4, pnut

Sep1-sep2-pnut septin complex (SEPT-C12P) (3):
Septin2, pnut, Septin1
